EVX1 (even-skipped homeobox 1)
Homo sapiens, ChEA3 tissue library, all tissues

Content: genes co-expressed with the factor in samples of this tissue

Co-expressed genes (300):
GOLGA6D, RP11-483E23.2, GOLGA6L2, BPIFA3, TBC1D3B, SPATA31D5P, RP11-566K19.5, GOLGA6L17P, GOLGA2P6, FAM153A, GOLGA6B, C3orf22, LRTM3, SPZ1, RP11-578F21.4, TBC1D28, TMCO5B, ZDHHC19, GOLGA6L22, TBC1D3F, RP11-24M17.5, TBATA, GOLGA6L7, DRICH1, CALR3,
SMCP, OR2H1, RP11-404K5.2, GARIN5B, NEFHP1, KIF2B, FSCB, GOLGA6L10, TCP11, SPATA31F1, TMEM191A, SPPL2C, TEX44, DUSP21, CABS1, SPATA31D1, TTLL8, SPATA3, OR7E156P, TMEM191C, PPP1R2C, TPD52L3, PRM2, GOLGA6L5P, ACSBG2,
GOLGA6L6, TSSK6, RP11-104H15.12, SPATA31E1, TBC1D29P, TSKS, RP11-526D8.7, CCDC196, CCDC54, RP11-360D2.1, SOFU1, SPATA31A5, PGK2, SLC6A10P, H1-7, PRM1, GOLGA8F, CCDC188, HMGB4, MROH5, RP11-613H2.1, RP11-249L12.1, CTC-441N14.4, CTA-246H3.8, TMEM31,
ACTL7B, RP11-266L9.3, CAPZA3, C20orf173, RNF133, RP11-114H24.2, HSFY1P1, ODF1, OR11K1P, GTSF1L, SPATA31A1, LELP1, GARIN3, SRRM5, GTF2IP20, GOLGA8O, EVX2, CRISP2, UBL4B, FAM187B, TXNDC2, RNF151, TBC1D3I, PRR30, SMKR1,
AP2A1, HOMER2P2, TBC1D3P1, GARIN6, TBC1D3G, DNAJB8, AC130709.1, FNDC8, SPEM1, PCSK4, RP11-147L13.7, SPEM2, GARIN1B, CDK11A, RP11-457D20.2, TMCO2, ADAM6, TPPP2, C10orf62, C20orf141, UBE2U, TRIM42, C21orf140, RNF148, RP11-798K23.3,
RP11-486O13.5, RP11-1379J22.7, UBQLN3, PHF7, RP11-384K6.6, TNP1, DNAJB7, LRRC37A3, FAM153B, SPATA31C1, LMNTD2, FAM209A, GARIN2, RNASEH1P2, GARIN1A, C10orf120, RGS22, BOD1L2, CIMAP1D, CCDC185, PRNT, IQCF4P, ACKR5, RP11-98J23.1, SPATA31C2,
RP13-254B10.1, NSUN4, SPATA31F2P, IRGC, RP11-1023L17.2, CTB-134H23.2, EQTN, PRSS37, ACTRT2, CFAP144P1, HOMER2P1, LRRC74A, NPIPB6, ACTL7A, RP4-816N1.8, NPIPB4, ERICH2, SPANXN5, FAM238B, OR7E104P, MS4A14, SPATC1, NT5DC4, TRIM17, SPACA4,
ELOA2, PRM3, ANKRD30BP3, TBC1D3K, RP11-727F15.14, TEX55, LRRC37A6P, GOLGA6C, SOX30, TBC1D3P2, RNASE11, RP11-244K5.6, RP11-100G15.12, TBC1D26, CH507-42P11.2, CYLC2, OR7E101P, AKAP4, OR5E1P, TSSK2, TEKT5, TEX38, FAM186A, GOLGA6A, RAD21L1,
RP11-848G14.5, U51561.1, SPANXN1, ETNK2, C22orf46P, C16orf78, MYH7B, SPATA31A3, CCDC9, GTF2IP12, AXDND1, ALLC, MTRNR2L11, RP11-402G3.5, UBQLNL, GOLGA8T, RP11-15B24.3, EIF4BP8, GARIN4, TMEM191B, GIGYF2, HSFY2, SUMO1P1, DNAJC4, TSPAN16,
CBY2, RTP5, GOLGA2P9, SEPTIN4, FUNDC2P2, TSSK3, STPG3, MARCHF10, TEX56P, AC026150.6, GOLGA6L3P, NPIPB7, CPAP, SPMAP2, TBC1D3, CCDC187, AC000095.12, RP11-974F13.5, ANKRD53, FAM209B, HLA-F, ZNF513, H1-9P, RP11-823P9.3, SIRPD,
TMPRSS4, AKNAD1, GOLGA8UP, CCDC136, SPATA32, OLFM5P, OXCT2, ASPDH, FBXO39, ZMYND15, DBIL5P, VN1R2, RP11-527L4.9, ZBTB47, LINC01347, SPATA31D3, TRMT5, MS4A6E, ZSWIM9, HSFY1, CCDC63, AF131216.1, SPMAP1, NUPR2, NT5C1B,
ODF2, RP11-91K8.4, USP6, CTD-2501B8.1, GOLGA8K, BANF2, LRRC52, MEX3B, KRT33A, C2orf78, CLPB, PRSS54, CTAGE1, RP11-566K19.9, VCY, VCY1B, OR1F1, SSMEM1, AKAP1, MROH2B, RIMBP3, DCDC2C, HSPA1L, DCAF1, FAM90A1
